NBEA (Homo sapiens): relations recorded in MSigDB transcription factor motif sets

NBEA has its expression controlled by AR; LEF1; LMO2; MEF2A; MYOD1; NRF1; REPIN1; SREBF1; TCF3; TFAP4; UBP1; VDR; YY1; ZEB1.